microRNA set: ZNF17
Species: Homo sapiens
Database: miEAA, NPInter mature

microRNAs (1):
hsa-miR-92a-1-5p
